Coxsackievirus B5 polyprotein region 2 (gene: 1A)
Homo sapiens, Enrichr library Virus-Host PPI P-HIPSTer 2020

Set type: human proteins that interact, or are predicted to interact, with a virus or viral protein
Resource: http://phipster.org/

Genes (13):
SUMO1, PFAS, UBD, ACTB, NMT1, ACTA1, ATM, STAT1, SQSTM1, GRB2, SRC, UBC, STAT3
